Organism: Xenopus laevis
Source: Alliance of Genome Resources disease annotations
Evidence codes: IEA electronic annotation

Associated genes (2):
- tmprss6.S (transmembrane serine protease 6 S homeolog): implicated via orthology, IEA based on TMPRSS6 (Hsa)
- tmprss6.L (transmembrane serine protease 6 L homeolog): implicated via orthology, IEA based on TMPRSS6 (Hsa)

Further genes annotated to more specific terms (70):
calr.L, gata1.S, alas2.S, lbr.S, hscb.L, atrx.L, alas2.L, gh1.S, slc25a38.L, tnf.L, gsr.L, il6.S, apoe.S, piezo1.S, lars2.L, hbg1.L, tert.L, col1a1.S, piezo1.L, il1b.L, pus1.S, apoe.L, calr.S, il6.L, atrx.S,
hba2.S, hba1.L, gata1.L, cfb.L, pus1.L, ins.L, tf.L, hamp.L, gpx1.L, gpx1.S, hamp.S, hba1.S, alb.S, col1a1.L, apob.S, hbs1l.L, gstm1.S, hba2.L, hbg2.L, hspa9.L, apob.L, glrx5.L, yars2.L, ephb4.L, abcb7.L,
hspa9.S, gh1.L, hbg2.S, tnf.S, slc25a38.S, bcl11a.S, trnt1.S, il1b.S, gstt1.L, bcl11a.L, cfb.S, glrx5.S, tf.S, ephb4.S, alb.L, lbr.L, ins.S, itga2.L, sftpa1.L, trnt1.L

Disease: microcytic anemia
An anemia that is characterized by a low normal mean corpuscular volume (MCV) (less than 80 fL) and is defined by the presence of small, often hypochromic, red blood cells in a peripheral blood smear.
Identifier: DOID:11252
Synonyms: Anemia, Hypochromic Microcytic, with Defect in Iron Metabolism; IRIDA; Iron-Handling Disorder, Hereditary; Iron-Refractory Iron Deficiency Anemia; Pseudo-Iron-Deficiency Anemia; TMPRSS6-RELATED CONDITION
Parent terms: is a anemia
Child terms with annotated genes: hypochromic microcytic anemia (10); thalassemia (49); hemolytic disease of the fetus (6); sideroblastic anemia (18)
